Organism: Homo sapiens
Source: TFLink, small-scale evidence

Targets (13):
- CDK2 (cyclin dependent kinase 2): inferred by curator [TRRUST]; PMID 29087512, 19525977
- CDKN1A (cyclin dependent kinase inhibitor 1A): chromatin immunoprecipitation assay, inferred by curator [GTRD, TRRUST]; PMID 29087512, 27924024, 19525977
- CDKN1B (cyclin dependent kinase inhibitor 1B): inferred by curator [TRRUST]; PMID 29087512, 19525977
- CLOCK (clock circadian regulator): inferred by curator [TRRUST]; PMID 29087512, 14645221
- CYP1B1 (cytochrome P450 family 1 subfamily B member 1): inferred by curator [TRRUST]; PMID 20631054, 29087512
- IRF7 (interferon regulatory factor 7): inferred by curator [TRRUST]; PMID 12374802, 29087512
- LIN28A (lin-28 RNA binding posttranscriptional regulator A): inferred by curator [TRRUST]; PMID 24631505, 29087512
- NPAS2 (neuronal PAS domain protein 2): inferred by curator [TRRUST]; PMID 29087512, 14645221
- RB1 (RB transcriptional corepressor 1): inferred by curator [TRRUST]; PMID 29087512, 19525977
- SMAD4 (SMAD family member 4): chromatin immunoprecipitation assay, inferred by curator [GTRD, TRRUST]; PMID 29087512, 27924024, 19525977
- TP73 (tumor protein p73): inferred by curator [TRRUST]; PMID 19188449, 29087512
- YY1 (YY1 transcription factor): inferred by curator [TRRUST]; PMID 11486036, 29087512
- ZEB1 (zinc finger E-box binding homeobox 1): inferred by curator [TRRUST]; PMID 29087512, 22384255

Transcription factor: KAT2B (lysine acetyltransferase 2B)
